Organism: Homo sapiens
Source: miEAA, miRPathDB GO Biological process mature

microRNAs (3):
hsa-miR-4691-5p, hsa-miR-199b-5p, hsa-miR-199a-5p

microRNA set: metanephric tubule morphogenesis
